Gastritis
Homo sapiens, Harmonizome dataset CTD Gene-Disease Associations

A stomach disease that is an inflammation of the lining of the stomach. (Human Disease Ontology, DOID_4029)

Link: http://ctdbase.org/detail.go?type=disease&acc=MESH:D005756
Set type: disease
Association: gene-disease associations by manual literature curation
Measurement: association by literature curation

Genes (277):
MPO, IL1B, TNF, CXCL8, HSPA1A, CASP3, IL6, ICAM1, SLC22A2, HMOX1, CAT, SLC22A6, NFKB1, CXCL1, PTGS2, IFNG, DUSP1, CYP1A2, FOS, SLC22A8, PCNA, JUN, RELA, CYP2C9, IGF1,
ALB, NOS2, BAX, VEGFA, TIMP2, CCND1, HPGD, IL10, SLC22A1, CYP2E1, DDIT3, AGT, GSTT1, CASP9, CDKN1A, GLUL, MMP2, PPARG, TIMP1, GDF15, CYP1A1, SLC22A9, SLC22A7, COL1A1, SAT1,
PSAT1, MYC, SERPINE1, CCL3, GPT, UGT1A3, HSF1, EGR1, FAS, MAPK14, MAPK3, PPARA, MAPK1, CYP3A4, LDLR, CALCA, CCL2, NFKBIA, CXCL2, PPARD, AQP4, TGIF1, FGF2, CYBA, CYBB,
MCL1, CEBPB, SLC22A11, CTSE, VCAM1, ALDH1A1, SOD2, BCL2L1, GAST, RB1, SOD1, PARP1, COL3A1, INSIG1, NR1I2, GCLC, ACTA2, PTGS1, EGF, IL1A, NFE2L2, HMGCR, GCLM, MAP2K5, FABP4,
FOSL1, NQO1, CREM, NME2, TGFB1, EGFR, CTNNB1, ABCA1, GSR, SRC, CLNS1A, CTH, CYP1B1, FDFT1, SLC2A2, CCN2, GADD45A, ADH4, SPARC, CYP2C19, CLU, HSPA5, TP53, TFRC, PRKCB,
RNASE4, APAF1, CYB5R3, KEAP1, LPL, IRS1, CYP4A11, CCNE1, PPP1R15A, IL2, SOCS3, EDN1, MAP2, CASP8, TXNRD1, TRIB3, HGF, ABCB11, UGT1A6, UGT1A1, CD14, BCL2, NFIL3, IGF1R, AGTR1,
PHGDH, NOS3, MMP3, RHBG, IL4, GPX1, AHR, UBE2B, PLAU, SERPINB2, ANXA3, GSK3B, THRSP, LEP, MT1A, UGT1A10, HNF4A, SDS, SPP1, IGFBP3, UGT1A8, NOX4, GSTM2, TNFRSF1A, PRDX6,
MSMO1, FDPS, CDKN1B, GOT1, CBR1, MKI67, DNAJB1, IDI1, MMP1, MMP14, ADH7, JUNB, CD36, HMGCS2, IL18, H2AX, SULT1A1, PLAT, APOE, ADCYAP1, DNAJB6, SLC3A2, AKT1, S100A9, CREBBP,
TNFRSF21, CES2, HBEGF, CALR, ODC1, RGS2, MAL, CASP6, CA2, ADH1C, FASN, ACADL, GPX2, THBS1, MMP9, HSPB1, SCD5, POR, NAP1L1, DUSP6, ACACA, PNPLA2, TPM4, ACSL1, ASNS,
SRXN1, CCNA2, PRL, TRIB1, ADIPOR2, ACOX1, NR1I3, AFP, FGF21, HSBP1, EDNRB, NPY, ETS2, BAK1, CDK2, ALPL, IL12B, ATF3, RND3, BRAF, NCF1, CNR1, GLS, SNCA, PCK1,
ZFAND2A, SELL, ENO1, IL12A, CTSB, IGFBP1, LCN2, CHAC1, MGMT, CTSS, HMGCS1, BTG2, ATF4, GPAM, SDC4, MAPK8, LIPC, SCARB1, SLC19A1, SMAD7, PMAIP1, NME1, CD44, ARC, GRIK5,
ACE, NFKBIB
